# lung non-small cell carcinoma

Organism: Caenorhabditis elegans
Source: Alliance of Genome Resources disease annotations
Evidence codes: IEA electronic annotation

A lung carcinoma that is characterized as any type of epithelial lung cancer other than small cell lung carcinoma.

Associated genes (231):
- unc-38: implicated via orthology, IEA based on CHRNA3 (Hsa), CHRNA5 (Hsa); IEA based on CHRNA3 (Hsa)
- sma-6: implicated via orthology, IEA based on ACVR1B (Hsa)
- ndc-80: marker via orthology, IEA based on NDC80 (Hsa)
- lrp-2 (EGF-like domain-containing protein): implicated via orthology, IEA based on LRP1B (Hsa)
- cki-1: marker via orthology, IEA based on CDKN1B (Hsa)
- T13H5.8 (Lipid scramblase CLPTM1L): implicated via orthology, IEA based on CLPTM1L (Hsa)
- mec-7: implicated via orthology, IEA based on TUB2 (Sce)
- sli-1: implicated via orthology, IEA based on CBL (Hsa), CBLB (Hsa); IEA based on CBLB (Hsa)
- sem-2: marker via orthology, IEA based on SOX4 (Hsa)
- daf-1: implicated via orthology, IEA based on ACVR1B (Hsa)
- pgp-5: implicated via orthology, IEA based on ABCB1 (Hsa)
- sax-3: marker via orthology, IEA based on Robo1 (Rno)
- gst-23: implicated via orthology, IEA based on GSTP1 (Hsa)
- rsp-3: marker via orthology, IEA based on SRSF1 (Hsa)
- nhr-23 (Nuclear hormone receptor family member nhr-23): implicated via orthology, IEA based on RORA (Hsa)
- spop-1: marker via orthology, IEA based on SPOP (Hsa)
- brc-1: marker via orthology, IEA based on BRCA1 (Hsa) | implicated via orthology, IEA based on BRCA1 (Hsa)
- nhr-152: implicated via orthology, IEA based on RXRG (Hsa)
- zmp-5: marker via orthology, IEA based on MMP2 (Hsa)
- rnr-1: marker via orthology, IEA based on RRM1 (Hsa)
- lam-2: marker via orthology, IEA based on LAMC2 (Hsa)
- ugt-39: implicated via orthology, IEA based on UGT1A1 (Hsa)
- ugt-62 (UDP-glucuronosyltransferase): implicated via orthology, IEA based on UGT1A1 (Hsa)
- K03B8.6: marker via orthology, IEA based on MMP9 (Hsa)
- cki-2: marker via orthology, IEA based on CDKN1A (Hsa); IEA based on CDKN1B (Hsa)
- hrpa-1: marker via orthology, IEA based on HNRNPA1 (Hsa); IEA based on HNRNPA2B1 (Hsa)
- pgp-12: implicated via orthology, IEA based on ABCB1 (Hsa)
- let-756: marker via orthology, IEA based on FGF9 (Hsa)
- R09H10.3 (putative 5-hydroxyisourate hydrolase R09H10.3): marker via orthology, IEA based on TTR (Hsa)
- F56A4.3: implicated via orthology, IEA based on GSTP1 (Hsa)
- tcab-1: implicated via orthology, IEA based on WRAP53 (Hsa)
- egl-30 (Guanine nucleotide-binding protein subunit alpha): marker via orthology, IEA based on GNAQ (Hsa)
- ver-1: implicated via orthology, IEA based on KDR (Hsa) | marker via orthology, IEA based on KDR (Hsa)
- pat-3 (Integrin beta pat-3): marker via orthology, IEA based on ITGB1 (Hsa), ITGB3 (Hsa)
- exc-14: marker via orthology, IEA based on BIRC3 (Hsa)
- W01C8.5: marker via orthology, IEA based on THBD (Hsa)
- idh-2: implicated via orthology, IEA based on IDH2 (Hsa)
- nhr-136: implicated via orthology, IEA based on RXRG (Hsa)
- mes-2: marker via orthology, IEA based on EZH2 (Hsa)
- plc-3: implicated via orthology, IEA based on PLCG1 (Hsa)
- cdd-2: implicated via orthology, IEA based on CDA (Hsa)
- let-526: marker via orthology, IEA based on ARID1A (Hsa) | implicated via orthology, IEA based on ARID1A (Hsa), ARID1B (Hsa)
- nhr-206: implicated via orthology, IEA based on RXRG (Hsa)
- ugt-52: implicated via orthology, IEA based on UGT1A1 (Hsa)
- cyd-1: implicated via orthology, IEA based on CCND1 (Hsa) | marker via orthology, IEA based on CCND2 (Hsa); IEA based on CCND1 (Hsa)
- acr-3: implicated via orthology, IEA based on CHRNB4 (Hsa)
- pgp-2: implicated via orthology, IEA based on ABCB1 (Hsa)
- cdk-4: marker via orthology, IEA based on CDK6 (Hsa); IEA based on CDK4 (Hsa) | implicated via orthology, IEA based on CDK4 (Hsa), CDK6 (Hsa)
- csb-1 (DNA repair and recombination protein RAD54-like): implicated via orthology, IEA based on ERCC6 (Hsa)
- rme-2: marker via orthology, IEA based on EGF (Hsa)
- ugt-37: implicated via orthology, IEA based on UGT1A1 (Hsa)
- pgp-3: implicated via orthology, IEA based on ABCB1 (Hsa)
- amx-3: implicated via orthology, IEA based on PAOX (Hsa)
- svh-5: implicated via orthology, IEA based on EHF (Hsa)
- nhr-148: implicated via orthology, IEA based on RXRG (Hsa)
- adah-1: marker via orthology, IEA based on ADA (Hsa)
- msh-5: implicated via orthology, IEA based on MSH5 (Hsa)
- cone-1: marker via orthology, IEA based on CUX1 (Hsa)
- ugt-42: implicated via orthology, IEA based on UGT1A1 (Hsa)
- jmjd-3.2: implicated via orthology, IEA based on KDM6A (Hsa)
- mek-1: implicated via orthology, IEA based on MAP2K7 (Hsa)
- nhr-60: implicated via orthology, IEA based on RXRG (Hsa)
- C46H11.3: marker via orthology, IEA based on ARPC5 (Hsa)
- pcaf-1: marker via orthology, IEA based on KAT2A (Hsa)
- egrh-2: marker via orthology, IEA based on EGR1 (Hsa)
- dre-1: implicated via orthology, IEA based on FBXO11 (Hsa)
- sek-6: implicated via orthology, IEA based on MAP2K4 (Hsa)
- F10E7.11: marker via orthology, IEA based on MIER3 (Hsa)
- cdd-1 (Cytidine deaminase): implicated via orthology, IEA based on CDA (Hsa)
- nhr-221: implicated via orthology, IEA based on RXRG (Hsa)
- abl-1 (F-actin binding domain-containing protein;Tyrosine-protein kinase;Tyrosine-protein kinase abl-1): marker via orthology, IEA based on ABL1 (Hsa)
- chil-11: marker via orthology, IEA based on CHI3L1 (Hsa)
- zmp-6: marker via orthology, IEA based on MMP7 (Hsa)
- pat-2: marker via orthology, IEA based on ITGA9 (Hsa)
- jun-1: marker via orthology, IEA based on JUNB (Hsa)
- ugt-41: implicated via orthology, IEA based on UGT1A1 (Hsa)
- thk-1: marker via orthology, IEA based on TK1 (Hsa)
- ver-4: implicated via orthology, IEA based on KDR (Hsa) | marker via orthology, IEA based on KDR (Hsa)
- nhr-173: implicated via orthology, IEA based on RXRG (Hsa)
- pole-1: implicated via orthology, IEA based on POLE (Hsa)
- nhr-48: implicated via orthology, IEA based on VDR (Hsa)
- tbb-4: implicated via orthology, IEA based on TUB2 (Sce)
- nhr-208: implicated via orthology, IEA based on RXRG (Hsa)
- cht-1: marker via orthology, IEA based on CHI3L1 (Hsa)
- ubr-5: marker via orthology, IEA based on UBR5 (Hsa)
- msh-2: implicated via orthology, IEA based on MSH2 (Hsa)
- tbb-1: implicated via orthology, IEA based on TUB2 (Sce)
- hsp-1: implicated via orthology, IEA based on HSPA1B (Hsa)
- tbb-2: implicated via orthology, IEA based on TUB2 (Sce)
- mif-1: marker via orthology, IEA based on MIF (Hsa)
- nhr-149: implicated via orthology, IEA based on RXRG (Hsa)
- set-16: implicated via orthology, IEA based on KMT2D (Hsa); IEA based on KMT2C (Hsa), KMT2D (Hsa)
- chil-8: marker via orthology, IEA based on CHI3L1 (Hsa)
- cri-2: marker via orthology, IEA based on TIMP3 (Hsa)
- sdha-2 (Succinate dehydrogenase): implicated via orthology, IEA based on SDHA (Hsa)
- arx-7: marker via orthology, IEA based on ARPC5 (Hsa)
- mrp-1: implicated via orthology, IEA based on ABCC2 (Hsa)
- stim-1 (Stromal interaction molecule 1): marker via orthology, IEA based on STIM1 (Hsa)
- F56A4.4: implicated via orthology, IEA based on GSTP1 (Hsa)
- rnt-1: marker via orthology, IEA based on RUNX1 (Hsa) | implicated via orthology, IEA based on RUNX2 (Hsa), RUNX3 (Hsa)
- efl-1: implicated via orthology, IEA based on E2F3 (Hsa)
- top-2: marker via orthology, IEA based on TOP2A (Hsa) | implicated via orthology, IEA based on TOP2A (Hsa)
- chil-24: marker via orthology, IEA based on CHI3L1 (Hsa)
- xpg-1 (XPG (Xeroderma Pigmentosum group G) DNA repair gene homolog): implicated via orthology, IEA based on ERCC5 (Hsa)
- dpf-2: marker via orthology, IEA based on FAP (Hsa)
- gst-1: implicated via orthology, IEA based on GSTP1 (Hsa)
- chil-2: marker via orthology, IEA based on CHI3L1 (Hsa)
- gst-41: implicated via orthology, IEA based on GSTP1 (Hsa)
- nhr-141: implicated via orthology, IEA based on RXRG (Hsa)
- pdk-1: marker via orthology, IEA based on PDPK1 (Hsa)
- nfm-1: marker via orthology, IEA based on NF2 (Hsa)
- swsn-4: implicated via orthology, IEA based on SMARCA4 (Hsa)
- ugt-61: implicated via orthology, IEA based on UGT1A1 (Hsa)
- sta-1: marker via orthology, IEA based on STAT5B (Hsa); IEA based on STAT3 (Hsa)
- smd-1: implicated via orthology, IEA based on AMD1 (Hsa)
- atgp-2: marker via orthology, IEA based on SLC3A2 (Hsa) | implicated via orthology, IEA based on SLC3A2 (Hsa)
- atgp-1 (Aamy domain-containing protein;alpha-glucosidase): marker via orthology, IEA based on SLC3A2 (Hsa) | implicated via orthology, IEA based on SLC3A2 (Hsa)
- lad-2: marker via orthology, IEA based on L1CAM (Hsa)
- atm-1: implicated via orthology, IEA based on ATM (Hsa) | marker via orthology, IEA based on ATM (Hsa)
- aat-2: marker via orthology, IEA based on SLC7A5 (Hsa)
- him-10 (Kinetochore protein Nuf2 homolog): marker via orthology, IEA based on NUF2 (Hsa)
- scc-1: implicated via orthology, IEA based on RAD21 (Hsa)
- chil-18: marker via orthology, IEA based on CHI3L1 (Hsa)
- bris-1: marker via orthology, IEA based on IQSEC1 (Hsa)
- F53H4.6 (DNA repair and recombination protein RAD54-like): implicated via orthology, IEA based on ERCC6 (Hsa)
- mlh-1: marker via orthology, IEA based on MLH1 (Hsa)
- coh-1: implicated via orthology, IEA based on RAD21 (Hsa)
- sdha-1 (Succinate dehydrogenase): implicated via orthology, IEA based on SDHA (Hsa)
- akt-1 (Serine/threonine-protein kinase akt-1): marker via orthology, IEA based on AKT3 (Hsa); IEA based on AKT1 (Hsa)
- F47E1.20: marker via orthology, IEA based on PRDM14 (Hsa) | implicated via orthology, IEA based on PRDM14 (Hsa)
- aat-1: marker via orthology, IEA based on SLC7A5 (Hsa)
- bcl-11: marker via orthology, IEA based on BCL11A (Hsa)
- met-1: implicated via orthology, IEA based on NSD2 (Hsa)
- pgp-9: implicated via orthology, IEA based on ABCB1 (Hsa)
- scpl-1: marker via orthology, IEA based on CTDSPL (Hsa)
- xpb-1: implicated via orthology, IEA based on ERCC3 (Hsa)
- rsp-4 (putative splicing factor, arginine/serine-rich 4): marker via orthology, IEA based on SRSF2 (Hsa)
- rnr-2: marker via orthology, IEA based on RRM2 (Hsa)
- tes-1: implicated via orthology, IEA based on TES (Hsa)
- trt-1: implicated via orthology, IEA based on TERT (Hsa)
- nhr-116: implicated via orthology, IEA based on RXRG (Hsa)
- ercc-1: marker via orthology, IEA based on ERCC1 (Hsa)
- fkh-7: marker via orthology, IEA based on FOXP1 (Hsa)
- cyc-2.1: implicated via orthology, IEA based on CYCS (Hsa) | marker via orthology, IEA based on CYCS (Hsa)
- fum-1: implicated via orthology, IEA based on FH (Hsa)
- zfh-2: marker via orthology, IEA based on ZFHX3 (Hsa)
- mkk-4: implicated via orthology, IEA based on MAP2K4 (Hsa)
- aat-3: marker via orthology, IEA based on SLC7A5 (Hsa)
- ben-1: implicated via orthology, IEA based on TUB2 (Sce)
- ver-3: marker via orthology, IEA based on KDR (Hsa) | implicated via orthology, IEA based on KDR (Hsa)
- utx-1: implicated via orthology, IEA based on KDM6A (Hsa)
- pgp-8: implicated via orthology, IEA based on ABCB1 (Hsa)
- cyc-2.2 (putative cytochrome c 2.2): implicated via orthology, IEA based on CYCS (Hsa) | marker via orthology, IEA based on CYCS (Hsa)
- nhr-209: implicated via orthology, IEA based on RXRG (Hsa)
- rbr-2: marker via orthology, IEA based on KDM5A (Hsa)
- chil-13: marker via orthology, IEA based on CHI3L1 (Hsa)
- F59F5.3: implicated via orthology, IEA based on CSF1R (Hsa) | marker via orthology, IEA based on CSF1R (Hsa)
- nhr-168: implicated via orthology, IEA based on RXRG (Hsa)
- gst-25: implicated via orthology, IEA based on GSTP1 (Hsa)
- sma-2: marker via orthology, IEA based on SMAD3 (Hsa)
- nhr-207: implicated via orthology, IEA based on RXRG (Hsa)
- ZK697.8: marker via orthology, IEA based on TTR (Hsa)
- nhr-154: implicated via orthology, IEA based on RXRG (Hsa)
- W01A11.1 (Epoxide hydrolase;Microsomal epoxide hydrolase): marker via orthology, IEA based on EPHX1 (Hsa)
- hda-2 (Putative histone deacetylase 2): implicated via orthology, IEA based on HDAC3 (Hsa)
- pgp-14: implicated via orthology, IEA based on ABCB1 (Hsa)
- xpo-1: implicated via orthology, IEA based on XPO1 (Hsa)
- manf-1: implicated via orthology, IEA based on MANF (Hsa)
- chil-23: marker via orthology, IEA based on CHI3L1 (Hsa)
- akt-2: marker via orthology, IEA based on AKT3 (Hsa); IEA based on AKT1 (Hsa)
- C29F7.3: implicated via orthology, IEA based on CMPK1 (Hsa)
- mrp-2: implicated via orthology, IEA based on ABCC2 (Hsa)
- mrp-7: implicated via orthology, IEA based on ABCC2 (Hsa)
- adm-2 (Disintegrin and metalloproteinase domain-containing protein adm-2): implicated via orthology, IEA based on ADAM28 (Hsa)
- Y45G12C.3: implicated via orthology, IEA based on GSTP1 (Hsa)
- psr-1: implicated via orthology, IEA based on JMJD6 (Hsa)
- pgp-1: implicated via orthology, IEA based on ABCB1 (Hsa)
- sir-2.1: marker via orthology, IEA based on SIRT1 (Hsa)
- ced-3: marker via orthology, IEA based on CASP3 (Hsa), CASP6 (Hsa) | implicated via orthology, IEA based on CASP3 (Hsa), CASP7 (Hsa)
- cah-5: implicated via orthology, IEA based on CA12 (Hsa), CA9 (Hsa)
- hpo-15: implicated via orthology, IEA based on PAOX (Hsa)
- egl-15: marker via orthology, IEA based on FGFR4 (Hsa) | implicated via orthology, IEA based on FGFR1 (Hsa); IEA based on FGFR4 (Hsa)
- ugt-40: implicated via orthology, IEA based on UGT1A1 (Hsa)
- chil-17: marker via orthology, IEA based on CHI3L1 (Hsa)
- cyp-44A1: marker via orthology, IEA based on CYP24A1 (Hsa) | implicated via orthology, IEA based on CYP24A1 (Hsa)
- gpx-3 (Glutathione peroxidase 3): marker via orthology, IEA based on GPX1 (Hsa) | implicated via orthology, IEA based on GPX1 (Hsa)
- aco-1: marker via orthology, IEA based on IREB2 (Hsa)
- gst-10: implicated via orthology, IEA based on GSTP1 (Hsa)
- hst-3.2: implicated via orthology, IEA based on HS3ST2 (Hsa)
- fbxo-11.2: implicated via orthology, IEA based on FBXO11 (Hsa)
- jhdm-1: marker via orthology, IEA based on KDM2A (Hsa) | implicated via orthology, IEA based on KDM2A (Hsa)
- mev-1: implicated via orthology, IEA based on SDHC (Hsa)
- pbrm-1 (Bromo domain-containing protein;HMG box domain-containing protein): implicated via orthology, IEA based on PBRM1 (Hsa)
- cye-1: marker via orthology, IEA based on CCNE1 (Hsa)
- nhr-93: implicated via orthology, IEA based on RXRG (Hsa)
- aak-2: marker via orthology, IEA based on PRKAA1 (Hsa)
- let-23 (Receptor tyrosine-protein kinase let-23;receptor protein-tyrosine kinase): implicated via orthology, IEA based on EGFR (Hsa), ERBB3 (Hsa) | marker via orthology, IEA based on EGFR (Hsa); IEA based on ERBB3 (Hsa)
- tent-5 (polynucleotide adenylyltransferase): implicated via orthology, IEA based on TENT5A (Hsa)
- pha-4: marker via orthology, IEA based on FOXA1 (Hsa), FOXA2 (Hsa); IEA based on FOXA1 (Hsa)
- gap-2: marker via orthology, IEA based on DAB2IP (Hsa)
- F40F8.1: implicated via orthology, IEA based on CMPK1 (Hsa)
- crt-1: marker via orthology, IEA based on CALR (Hsa)
- unc-63: implicated via orthology, IEA based on CHRNA5 (Hsa)
- acr-8: implicated via orthology, IEA based on CHRNA5 (Hsa)
- chil-15: marker via orthology, IEA based on CHI3L1 (Hsa)
- nhr-129: implicated via orthology, IEA based on RXRG (Hsa)
- egrh-1: marker via orthology, IEA based on EGR1 (Hsa)
- nhr-36: implicated via orthology, IEA based on RXRG (Hsa)
- xpd-1: implicated via orthology, IEA based on ERCC2 (Hsa)
- cdh-4: implicated via orthology, IEA based on FAT1 (Hsa)
- daf-18: implicated via orthology, IEA based on PTEN (Hsa)
- daf-12: implicated via orthology, IEA based on VDR (Hsa)
- pkc-2: implicated via orthology, IEA based on PRKCB (Hsa)
- pgp-6: implicated via orthology, IEA based on ABCB1 (Hsa)
- sex-1: implicated via orthology, IEA based on RARB (Hsa)
- ZK688.5: implicated via orthology, IEA based on BAG6 (Hsa)
- nhr-147: implicated via orthology, IEA based on RXRG (Hsa)
- pgp-7: implicated via orthology, IEA based on ABCB1 (Hsa)
- F11E6.8: marker via orthology, IEA based on MET (Hsa)
- ztf-16: marker via orthology, IEA based on IKZF2 (Hsa), IKZF3 (Hsa)
- C45B11.6: marker via orthology, IEA based on EPHX1 (Hsa)
- swsn-9: marker via orthology, IEA based on BRD7 (Hsa)
- dep-1: implicated via orthology, IEA based on PTPRB (Hsa) | marker via orthology, IEA based on PTPRB (Hsa)
- hif-1: implicated via orthology, IEA based on EPAS1 (Hsa), HIF1A (Hsa)
- pes-1: implicated via orthology, IEA based on FOXL2 (Hsa)
- C53B4.3 (Major facilitator superfamily (MFS) profile domain-containing protein): marker via orthology, IEA based on SLC67A1 (Hsa)
- ddr-2: implicated via orthology, IEA based on DDR1 (Hsa) | marker via orthology, IEA based on DDR2 (Hsa)
- aak-1: marker via orthology, IEA based on PRKAA1 (Hsa)
- rsf-1: marker via orthology, IEA based on RASSF5 (Hsa) | implicated via orthology, IEA based on RASSF1 (Hsa)
- eef-2: marker via orthology, IEA based on EEF2 (Hsa)
- pgp-4: implicated via orthology, IEA based on ABCB1 (Hsa)

Further genes annotated to more specific terms (83):
aap-1 abce-1 alr-1 ampd-1 apc-2 B0205.4 blmp-1 C01G5.5 C18H7.4 C25A8.5 C29A12.6 C35E7.10 C55C3.4 cdc-73 cec-1 ceh-2 ceh-53 chd-3 cnp-2 eco-1 efk-1 enpl-1 ergi-3 F19C6.3 F23C8.7
F38H4.4 F53F1.2 F55F8.7 F57B9.8 F59A3.8 frk-1 fubl-1 fubl-2 fubl-3 fubl-4 fut-8 glt-4 gpx-4 gpx-5 hmp-2 hpl-1 hpl-2 idh-1 kin-14 kin-24 kin-26 kin-32 kin-5 lect-2 let-268
let-418 let-60 lip-1 M176.9 mek-2 mig-15 ptc-1 ptc-3 R05H5.4 R193.2 rbm-5 sdn-1 set-11 snr-2 snr-6 src-1 src-2 srp-8 ssu-1 T06C10.3 T21G5.1 T25B9.4 tns-1 trf-1 xnp-1
xpc-1 Y116A8C.24 Y39G8B.1 Y39G8B.2 Y43C5B.2 Y46B2A.3 ZC581.7 ZK622.1

Identifier: DOID:3908
Synonyms: non-small cell lung cancer; nonsmall cell lung cancer; non-small-cell lung carcinomas; NSCLC
Parent terms: is a bronchus carcinoma; is a lung carcinoma
Child terms with annotated genes: lung squamous cell carcinoma (53); lung adenocarcinoma (147); lung large cell carcinoma (8)
